salivary gland cavitation (GO:0060662)
Rattus norvegicus, miEAA, GO Annotations indirect mature

microRNAs (2):
rno-miR-181a-5p, rno-miR-218a-5p
